# Myopathies, Nemaline

Organism: Homo sapiens
Source: Enrichr library DisGeNET
Set type: genes associated with a disease
Resource: https://www.disgenet.org

Genes (31):
- ACHE (acetylcholinesterase (Yt blood group))
- ACTA1 (actin alpha 1, skeletal muscle)
- ACTA2 (actin alpha 2, smooth muscle)
- ACTC1 (actin alpha cardiac muscle 1)
- B4GAT1 (beta-1,4-glucuronyltransferase 1)
- C16orf82 (chromosome 16 open reading frame 82)
- CFL2 (cofilin 2)
- CHKB (choline kinase beta)
- DES (desmin)
- FASTK (Fas activated serine/threonine kinase)
- FKRP (fukutin related protein)
- FKTN (fukutin)
- HK1 (hexokinase 1)
- HTC2 (hypertrichosis 2 (generalized, congenital))
- ITGA7 (integrin subunit alpha 7)
- KBTBD13 (kelch repeat and BTB domain containing 13)
- KLHL40 (kelch like family member 40)
- KLHL41 (kelch like family member 41)
- LARGE1 (LARGE xylosyl- and glucuronyltransferase 1)
- LMNA (lamin A/C)
- LMOD3 (leiomodin 3)
- MYOT (myotilin)
- NEB (nebulin)
- RIF1 (replication timing regulatory factor 1)
- RYR1 (ryanodine receptor 1)
- SDS (serine dehydratase)
- TNNT1 (troponin T1, slow skeletal type)
- TPM1 (tropomyosin 1)
- TPM2 (tropomyosin 2)
- TPM3 (tropomyosin 3)
- UCP3 (uncoupling protein 3)
